Disease: osteogenesis imperfecta type 2C
Species: Rattus norvegicus
Database: Rat Genome Database disease ontology annotations
Identifier: DOID:9002369
Synonyms: Osteogenesis Imperfecta, Type 2C; Osteogenesis Imperfecta, Type IIC
Parent terms: is a osteogenesis imperfecta type 2
Evidence codes: ISO sequence orthology

Genes annotated directly (1):
- Col1a1 (collagen type I alpha 1 chain): ISO from ClinVar
